GeneRIF Biological Term Annotations
Organism: Homo sapiens
Source: Harmonizome
Statements describing functions of genes distilled from biomedical publications

mir548m: MIR548J, MIR548M
anus: EGFR, OTX2
  The posterior opening of the alimentary canal. (BRENDA Tissue and Enzyme Source Ontology, BTO_0001680)
crmps: DPYSL3, SEMA3A
pazopanib: CFH, MTOR, UGT1A1, VEGFA
mir1555p: MIR124-1, MIR124-3, MIR146A, MIR155, MIR335
sike: IFNA1, IFNB1, IRF3, SIKE1, TBK1
choledochal: MX1, REG1A
sit: BCL2L1, CFAP53, COL15A1, COL5A1, SIT1, SRSF9
serine81: ATM, PRKDC
cinnamic: NOS3, PHB1, TRPA1
s369: NEDD9, PTPA, YWHAB
olfactomedin: CLDN18, MYOC, OLFM4
pseudohermaphroditism: HSD17B3, LHCGR, NR3C1, SRD5A2
serine192197: MAP2K1, PAK2
mir146: MIR146A, MIR155, MIR9-1
ses1: PHETA1, PHETA2, OCRL
ta6ta6: APOE, CCL3
soles: DKK1, KRT9, SPINK9
pypaf5: CASP1, NLRP6
zolpidem: CYP3A4
  An imidazo[1,2-a]pyridine compound having a 4-tolyl group at the 2-position, an N,N-dimethylcarbamoylmethyl group at the 3-position and a methyl substituent at the 6-position. (Chemical Entities of Biological Interest Ontology, CHEBI_10125)
mac387: CD4, DSG3, S100A9
scoco: FEZ1, KLC1, SCOC
s34y: IRAK4, MYD88
v1a: AVP, AVPR1A, AVPR2, OXTR, VEGFA, WFS1
nlp: AURKB, BRCA1, CCNB1, CDK1, NINL, PLK1
wnt5: FZD2, WNT5A
cystadenoma: CASP8, FH, LMNA, VHL
  An adenoma that is a cystic. (Human Disease Ontology, DOID_2634)
peeling: CDSN, CHST8, CSTA, TGM5
itraconazole: ABCG2, CYP2D6, CYP3A4, KDR
  A dioxolane that has formula C35H38Cl2N8O4. (Chemical Entities of Biological Interest Ontology, CHEBI_6076)
p0046: ACVR1, BRCA1, HTR2C
